# sequence-specific double-stranded DNA binding

Organism: Schizosaccharomyces pombe
Source: Gene Ontology annotations
Aspect: molecular function
Evidence codes: IDA direct assay

Binding to double-stranded DNA of a specific nucleotide composition, e.g. GC-rich DNA binding, or with a specific sequence motif or type of DNA, e.g. promotor binding or rDNA binding.

Genes annotated directly (2):
- sap1 (switch-activating protein Sap1): enables, IDA PMID:29610759
- swi2 (DNA recombination mediator Swi2): enables, IDA PMID:36951094

Further genes annotated to more specific terms (143):
- sfp1 (transcription factor Sfp1)
- sre1 (transcription factor Sre1)
- cbf11 (DNA-binding transcription factor, CBF1/Su(H)/LAG-1 family Cbf11)
- SPOM_SPAC3F10.12C (transcription factor)
- pol5 (DNA-directed DNA polymerase Pol5)
- fhl1 (DNA-binding forkhead transcription factor for ribosomal proteins Fhl1)
- taf12 (SAGA complex/transcription factor TFIID complex subunit A Taf12)
- whi5 (cell cycle transcriptional repressor Whi5)
- moc3 (DNA-binding transcription factor Moc3)
- loz1 (zf-C2H2 type transcription factor)
- orc1 (origin recognition complex subunit Orc1)
- res1 (MBF transcription factor complex subunit Res1)
- SPOM_SPAC11D3.17 (DNA-binding transcription factor, zf-fungal binuclear cluster type)
- sfc6 (transcription factor TFIIIC subunit Sfc6)
- cha4 (transcription factor Cha4)
- cbf12 (DNA-binding transcription factor, CBF1/Su(H)/LAG-1 family Cbf12)
- adn3 (transcription factor Adn3)
- mcm3 (MCM DNA helicase complex subunit Mcm3)
- taf2 (TATA-binding protein-associated factor Taf2)
- SPOM_SPCC777.02 (transcription factor)
- prt1 (transcription factor)
- gaf1 (DNA-binding transcription factor, nutrient sensing, zf-GATA-type Gaf1)
- SPOM_SPBC1348.12 (DNA-binding transcription factor)
- res2 (MBF transcription factor complex subunit Res2)
- SPOM_SPCC757.04 (transcription factor)
- phx1 (DNA-binding transcription factor, stationary phase-specific Phx1)
- yox1 (MBF complex corepressor Yox1)
- teb1 (Myb family telomere binding protein)
- hif2 (Set3 complex subunit Hif2)
- atf1 (Atf-CREB family transcription factor Atf1)
- orc3 (origin recognition complex subunit Orp3)
- mcm2 (MCM DNA helicase complex subunit Mcm2)
- prr1 (stress-responsive DNA-binding transcription factor Prr1)
- adn2 (transcription factor)
- sol1 (SWI/SNF complex subunit Sol1)
- ssn6 (transcriptional corepressor Ssn6)
- toe4 (transcription factor)
- orc4 (origin recognition complex subunit Orc4)
- cuf1 (Cu-sensing transcription factor Cuf1)
- pol1 (DNA-directed DNA polymerase alpha catalytic subunit POL1)
- reb1 (RNA polymerase I transcription termination factor/ RNA polymerase II transcription factor Reb1)
- mbx2 (MADS-box transcription factor)
- rtf1 (RNA polymerase I termination factor Rtf1)
- dbl8 (ATP-dependent RNA helicase Dbl8)
- SPOM_SPAC25B8.11 (transcription factor)
- mei4 (DNA-binding forkhead transcription factor, meiotic Mei4)
- rrn5 (RNA polymerase I upstream activation factor complex subunit Rrn5)
- sfc1 (transcription factor TFIIIC subunit Sfc1)
- deb1 (DNA-binding transcription factor Deb1/Rdp1)
- pho7 (transcription factor Pho1)
- mat3-Mc (mating type M-specific HMG-box DNA-binding transcription factor Mc at silenced MAT3 locus)
- scr1 (DNA-binding transcription repressor, glucose sensing, Scr1)
- cdc45 (DNA replication pre-initiation complex subunit Cdc45)
- toe1 (protein toe1)
- cuf2 (Cu metalloregulatory transcription factor Cuf2)
- hsr1 (DNA-binding transcription factor Hsr1)
- fkh2 (DNA-binding forkhead transcription factor Fkh2)
- rsv1 (DNA-binding transcription repressor Rsv1)
- map1 (DNA-binding transcription factor, MADS-box Map1)
- prz1 (calcineurin-responsive transcription factor Prz1)
- sak1 (DNA-binding transcription factor Sak1)
- rpo41 (RNA polymerase Rpo41)
- SPOM_SPBC16G5.17 (transcription factor)
- hsf1 (DNA-binding transcription factor Hsf1)
- bur6 (negative cofactor 2 complex subunit Bur6)
- ntu1 (regulatory protein ntu1)
- SPOM_SPBC56F2.05C (transcription factor)
- SPOM_SPAC1F7.11C (transcription factor)
- taf4 (transcription factor TFIID complex subunit Taf4)
- ste11 (DNA-binding transcription factor Ste11)
- SPOM_SPBC1773.12 (transcription factor)
- nrm1 (protein nrm1)
- pcr1 (DNA-binding transcription factor Pcr1)
- ntu2 (membrane-tethered transcription factor)
- mat1-Mc (M-specific transcription factor Mc)
- tsn1 (translin)
- SPOM_SPAC2H10.01 (transcription factor)
- SPOM_SPCC417.09C (transcription factor)
- ash2 (Set1C complex and Lid2 complex subunit Ash2-trithorax family)
- tbp1 (TATA-binding protein)
- mbx1 (DNA-binding transcription factor, MADS-box Mbx1)
- SPOM_SPAC1327.01C (transcription factor)
- SPOM_SPAC3H8.08C (transcription factor)
- toa1 (transcription factor TFIIA complex large subunit Toa1)
- SPOM_SPBC530.11C (transcription factor)
- thi1 (DNA-binding transcription factor Thi1)
- sre2 (membrane-tethered transcription factor)
- stb3 (DNA-binding transcription factor Stb3)
- lem2 (LEM domain nuclear inner membrane protein Heh1/Lem2)
- ams2 (GATA-type transcription factor Ams2)
- sep1 (DNA-binding forkhead transcription factor Sep1)
- orc5 (origin recognition complex subunit Orc5)
- toe3 (transcription factor)
- spp27 (RNA polymerase I upstream activation factor complex subunit Spp27)
- pap1 (DNA-binding transcription factor, oxidative stress-responsive Pap1/Caf3)
- brf1 (transcription factor TFIIIB subunit Brf1)
- abp2 (ARS-binding protein Abp2)
- pac1 (double-strand-specific ribonuclease Pac1)
- ace2 (DNA-binding transcription factor Ace2)
- cdc23 (MCM-associated protein Mcm10)
- SPOM_SPBC1773.16C (transcription factor)
- mcm5 (MCM DNA helicase complex subunit Mcm5)
- zip1 (DNA-binding transcription factor Zip1)
- atf21 (Atf-CREB family transcription factor Atf21)
- SPOM_SPAC11D3.11C (Zn(II)2Cys6 transcription factor domain-containing protein)
- bdp1 (transcription factor TFIIIB complex subunit Bdp1)
- sfc7 (TFIIIC subunit Sfc7)
- cbp1 (ARS-binding protein Cbp1)
- iec1 (Ino80 complex subunit Iec1)
- rrn7 (RNA polymerase I general transcription initiation factor subunit Rrn7)
- cbh1 (CENP-B protein 1)
- sen1 (helicase Sen1)
- php2 (CCAAT-binding factor complex subunit Php2)
- orc6 (origin recognition complex subunit Orc6)
- SPOM_SPCC965.10 (transcription factor)
- cdc18 (MCM loader)
- klf1 (DNA-binding transcription factor, zf-fungal binuclear cluster type Klf1)
- thi5 (DNA-binding transcription factor Thi5)
- php3 (CCAAT-binding factor complex subunit Php3)
- cnp1 (centromere-specific histone H3 CENP-A)
- fil1 (zf-GATA type transcription factor)
- SPOM_SPAC3C7.04 (transcription factor)
- mca1 (transcription factor)
- toe2 (protein toe2)
- rep1 (MBF transcription factor activator Rep1)
- cnp3 (centromere protein)
- gsf1 (protein gsf1)
- atf31 (DNA-binding transcription factor Atf31)
- drc1 (DNA replication preinitiation complex assembly protein)
- zas1 (transcription regulator Zas1)
- grt1 (transcription factor Grt1)
- rsv2 (DNA-binding transcription factor Rsv2)
- cmb1 (cytosine-mismatch-binding protein 1)
- SPOM_SPCC320.03 (transcription factor)
- esc1 (transcription factor Esc1)
- rrn11 (RNA polymerase I transcription factor subunit Rrn11)
- rst2 (DNA-binding transcription factor, glucose starvation sensing, Rst2)
- ani1 (FKBP-type peptidyl-prolyl cis-trans isomerase)
- SPOM_SPCC18.03 (shuttle craft like transcriptional regulator)
- orc2 (origin recognition complex subunit Orc2)
- cdc10 (DNA-binding transcription factor, MBF transcription factor complex subunit Cdc10)
- php5 (CCAAT-binding factor complex histone fold subunit Php5)
- fep1 (Fe-sensing transcription factor Fep1)

Identifier: GO:1990837
Synonyms: sequence-specific dsDNA binding
Parent terms: is a double-stranded DNA binding; is a sequence-specific DNA binding
Child terms with annotated genes: rDNA binding (7); transcription cis-regulatory region binding (118); DNA replication origin binding (15); satellite DNA binding (1); centromeric DNA binding (6); replication fork barrier binding (3); sequence-specific DNA binding, bending (2); tDNA binding (1)
